# Lmo4

Organism: Mus musculus
Source: miEAA, NPInter mature

microRNAs (5):
mmu-miR-351-5p, mmu-miR-6394, mmu-miR-6367, mmu-miR-22-3p, mmu-miR-874-3p
